actin filament
Dictyostelium discoideum, Gene Ontology annotations

A filamentous structure formed of a two-stranded helical polymer of the protein actin and associated proteins. Actin filaments are a major component of the contractile apparatus of skeletal muscle and the microfilaments of the cytoskeleton of eukaryotic cells. The filaments, comprising polymerized globular actin molecules, appear as flexible structures with a diameter of 5-9 nm. They are organized into a variety of linear bundles, two-dimensional networks, and three dimensional gels. In the cytoskeleton they are most highly concentrated in the cortex of the cell just beneath the plasma membrane.

Identifier: GO:0005884
Synonyms: microfilament
Parent terms: is a polymeric cytoskeletal fiber; part of actin cytoskeleton
Child terms with annotated genes: filamentous actin (10)
Aspect: cellular component
Evidence codes: IBA biological aspect of ancestor; IDA direct assay

Genes annotated directly (22):
- act16 (hypothetical protein): is active in, IDA PMID:1057168
- dlpB (dynamin like protein): colocalizes with, IDA (exists during mitotic cytokinesis) PMID:31357517
- act9 (hypothetical protein): is active in, IDA PMID:1057168
- act1 (hypothetical protein): is active in, IDA PMID:1057168
- act14 (hypothetical protein): is active in, IDA PMID:1057168
- abpA (actin binding protein A): located in, IDA (existence overlaps cell migration) PMID:28409084; IDA PMID:6746725
- act7 (hypothetical protein): is active in, IDA PMID:1057168
- act11 (hypothetical protein): is active in, IDA PMID:1057168
- act6 (hypothetical protein): is active in, IDA PMID:1057168
- act21 (hypothetical protein): is active in, IDA PMID:1057168
- act8 (hypothetical protein): is active in, IDA PMID:1057168
- act10 (hypothetical protein): located in, IDA PMID:1057168
- act15 (hypothetical protein): is active in, IDA PMID:1057168
- act20 (hypothetical protein): is active in, IDA PMID:1057168
- act4 (hypothetical protein): is active in, IDA PMID:1057168
- act5 (hypothetical protein): is active in, IDA PMID:1057168
- act13 (hypothetical protein): is active in, IDA PMID:1057168
- act12 (hypothetical protein): is active in, IDA PMID:1057168
- act19 (hypothetical protein): is active in, IDA PMID:1057168
- abpC (actin binding protein): colocalizes with, IDA (part of cell migration) PMID:28409084
- dlpA (dynamin like protein): colocalizes with, IDA (exists during mitotic cytokinesis) PMID:23679940
- act2 (hypothetical protein): is active in, IDA PMID:1057168

Genes annotated directly: is active in, IBA (8):
- corA (WD-40 repeat-containing protein)
- corB (WD-40 repeat-containing protein)
- DDB_G0275731 (Ras GTPase activation domain-containing protein)
- enlA (actin binding protein)
- fimA (actin binding protein)
- fimD (actin binding protein)
- frpA (actin binding protein)
- twfA (A6 family protein kinase)

Genes annotated directly: colocalizes with, IBA (10):
DDB_G0283837, abpE-2, DDB_G0295683, DDB_G0277615, DDB_G0290593, cbpB, abpE-1, DDB_G0270134, DDB_G0270132, coaA

Further genes annotated to more specific terms (10):
abpB, DDB_G0272368, DDB_G0279649, DDB_G0281669, DDB_G0281803, DDB_G0283441, limC, limD1, paxB, pldB
